Organism: Homo sapiens
Source: ChEA3 tissue library, prostate
Content: genes co-expressed with the factor in samples of this tissue

Co-expressed genes (300):
DUOXA2, FA2H, TPSP2, RNF39, TGM5, EPHX3, TMPRSS4, ZNF750, SDCBP2, CAPN14, DUOX2, CEACAM7, NECTIN4, B3GNT8, KRT16P3, CLCA4, MUC20P1, HLA-G, AC011513.3, PTPRH, GRHL3, RP11-314N13.10, CYP2AB1P, KRT13, PGLYRP3,
KRT23, ELF3, CLDN4, TRIM31, HCG4P8, EPS8L1, PRSS22, KRT17P1, TGM7, DUOXA1, HCG4P11, CASP1P2, HK2P1, PIK3IP1, AC015688.3, KRT78, PADI1, MUC21, KRT16P1, APOBEC3A, LCN1P1, KRT17P2, HCG4B, SMIM5, SPRR3,
CDCA4P2, ALOX12, KRT4, SPRR2G, DNAJC19P3, WFDC2, RHOV, GRHL1, DTX4, NCCRP1, APOL1, KRT19P1, MAP3K8, GPX2, OVOL1, KRT16P2, ARRDC2, MYZAP, HCAR3, VGLL1, AC069513.1, B4GALNT3, RAPGEFL1, SLC25A47P1, GCOM1,
RNASE7, GRB7, RHCG, NR1D1, MXD1, SRPX2, GABRR2, GLRXP3, CXCL17, AMN, CEACAM5, PIM1, DUSP5, GGT6, AC234582.2, TJP3, PLAAT2, VILL, TTC9, MUC20, CRYBG2, SULT2B1, MUC4, DHRS9, CYP4F11,
GALNT5, CH17-431G21.1, RASSF5, RNF183, LPCAT4, MTCO1P40, C15orf62, TBC1D3D, ZBTB7C, CSTB, SCGB1A1, HCG4P7, TJP2, PPP1R15A, CD7, MYH14, DEFB1, DEDD2, DENND2C, GABRP, DUOX1, KLF5, AC016708.2, BICD1P1, LIPH,
TBC1D3E, FOXN1, CEACAM6, SGPP2, RAB11FIP1, PLEKHG6, ADM, ACTG1P14, HS3ST6, TACSTD2, PDLIM4, AKR1C2, HAPLN3, RDH13, TBC1D3C, FUT3, CYP4F12, MTCO3P22, CYP2B7P, KPNA7, LYPD3, GARIN4, FUT6, ADAM8, TMBIM1,
GPRC5A, ECM1, LRRC8A, PRDM1, S100P, DSG4, LAYN, HCG4P3, FOXQ1, AC254560.1, MAP1LC3B2, ASS1, SPNS2, CYP2A6, NDRG2, MAB21L4, TICAM1, TMPRSS11A, RPL39P5, KCND1, CXCL16, PLBD1, HLA-H, INSYN1, CARD17P,
SCGB3A1, TRPV4, IER5, CTD-2576F9.1, IFNGR2, ZDHHC13, GABRE, LOXL4, CCDC120, SMURF1, C10orf55, INPP1, HSPA1B, SERPINB3, TMEM238L, IFFO2, GPR15LG, VSIG2, HES1, A4GALT, SEMA3B, GJB4, RP13-104F24.3, GATA3, GTF2IRD1,
MACC1, SMAD3, WHAMM, RP11-342M1.6, SMCO2, LY6D, B3GNT3, PABPC1P1, TBX6, AKR1C1, TIAM1, FOXE1, UPK3BP1, BATF2, LOC440461, UGT1A8, TMPRSS11D, KCNK1, HCAR2, PIK3C2B, GNA15, ADGRF1, MAP3K9, ARHGAP27, BATF,
HSPA6, PNPLA2, PGCKA1, ABI1, IL1R2, LDAF1, GADD45A, ETS2, YPEL3, SLC14A1, KLK10, PPP4R4, ADGRF4, RIPK4, DAPP1, CEACAM1, HLA-E, SLC26A9, CD40, RP11-667M19.5, RP11-927P21.5, TMEM92, ATP2B4, SPRR1A, KIAA0513,
RPTN, MSLN, SLC25A28, AQP3, KLF4, CDKN1C, AC005626.3, CYP24A1, GDPD3, NLRP7, PHYHIP, MYO5B, IRAK2, SERPINB1, TRIM29, KRT17P3, BCL2, RNF223, TRIP10, SLC20A2, TNFAIP2, BICDL2, APOBEC3D, NOS2, ITGB7,
TGM1, AMPD3, PPL, PLA2G4E, IGFBP3, METRNL, HMGA1P1, ITPRIP, CLDN1, CCDC60, PLEKHM1, BHLHE40, CDC42EP5, EVX2, BMP2, LMO2, NEURL3, EPHB3, GLUL, EEIG1, RP1-20N18.4, SRC, KRT15, IL20, GBP2

Transcription factor: FOXI2 (forkhead box I2)
